Organism: Canis lupus familiaris
Source: miRDB v6.0
Method: targets predicted by MirTarget, scored from 50 to 100; a score above 80 is most likely real

Predicted targets, score 80 to 90 (17):
CCDC47, CREBL2, ELAVL4, FAM117B, HOXA9, HOXB6, IDH3B, KCNH7, LAP3, LRIG3, NTN4, NXPE3, PBX1, RIPOR2, STXBP3, THAP6, WIPF2

Predicted targets, score 90 to 100 (12):
ATP8B4 CCDC175 EPC2 HOXA5 HOXA7 HOXB7 IBSP NR2C2 PACRGL PTPRG SLC9A6 ZMYND11

Transcript models since retired from RefSeq, score 80 or more (44):
- XM_005620658
- XM_005620659
- XM_005622377
- XM_005622378
- XM_005623718
- XM_005624535
- XM_005625561
- XM_005628657
- XM_005631982
- XM_005633482
- XM_005633483
- XM_005634019
- XM_005637407
- XM_005640086
- XM_005640088
- XM_014106389
- XM_014106390
- XM_014106394
- XM_014106396
- XM_014106401
- XM_014106405
- XM_014109574
- XM_014110081
- XM_014110761
- XM_014110762
- XM_014110764
- XM_014112667
- XM_014112668
- XM_014113989
- XM_014113990
- XM_014114788
- XM_014115502
- XM_014115939
- XM_014116596
- XM_014116597
- XM_014119693
- XM_014119694
- XM_014121602
- XM_014121861
- XM_532580
- XM_545369
- XM_545786
- XM_545943
- XM_546814

microRNA: cfa-miR-196a
